Transcription factor: ZNF285 (zinc finger protein 285)
Species: Homo sapiens
Database: ChEA3 tissue library, skin
Content: genes co-expressed with the factor in samples of this tissue

Co-expressed genes (300):
AFMID, ABC7-42418200C9.1, MIR9-1HG, TBR1, SYT12, RP11-628J14.1, RP11-451G4.2, ANKS4B, FAM110D, RHD, NIFKP4, LILRA5, CSF2RA, PPIL6, ZNF414, CRB1, CD3G, MYO3B, ALG14, ZNF66, DAW1, CTD-2062F14.2, CELF5, ADRB1, SLC25A48,
SUZ12P1, MMACHC, SYCP3, GCM1, ZNF688, UBTFL11, GPR35, AC083899.1, CDKL1, AC091493.1, C16orf54, STK31, DPP6, PGBD4, RP11-354K4.1, RPS3AP46, TRIM72, RSRC1, GDPGP1, SIAE, MS4A10, CELF4, SIX3, RP5-928E24.4, RP11-154D6.2,
PCDHB1, AC008686.1, SFI1, CNR2, RPS2P45, C9orf78, SERAC1, LLNLF-187D8.1, GBP1P1, ZNF333, SLC26A4, MTHFD2P1, HIF3A, PIGX, LRRC4C, ARHGAP44, DLX6, CCNDBP1, CFAP157, OPRK1, LRRC37A, AC002429.5, RP4-569D19.5, PCDHGB6, GRIA4,
ZNF578, MS4A2, LYPD4, LMO3, PPIAL4G, MARVELD2, CACNA1D, ZNF320, GPLD1, UBDP1, RP11-373F14.1, RND1, TSPY14P, IGLV3-31, TSPY24P, RP11-586K12.7, IGHVIII-25-1, TSPY23P, AC098784.1, TRAPPC2P8, RP11-475F14.1, IGHVIII-67-3, RP4-655C5.7, AC007967.2, IGHVIII-26-1,
RP11-413N13.1, IGLVI-42, IGHVII-65-1, WI2-2221J1.1, REXO1L9P, RP11-726G23.8, ELOCP10, ELOCP34, CTD-3216D2.4, IGLVVII-41-1, ELOCP12, ELOCP6, GU182338.2, AC010518.3, RP11-468N14.8, AC010518.2, RP11-598G2.1, RAB9AP5, CTD-2057D4.2, RP11-1437A8.2, RP11-395E19.5, RP11-586K12.5, AC005042.1, AC006499.9, AC008622.1,
AC009121.1, AC011380.1, AC012363.1, AC016734.1, AC018902.1, AC022210.1, AC026449.1, AC055866.1, AC063956.1, AC063956.2, AC069499.1, AC073130.2, AC104581.1, AC105009.1, AL138751.1, AL158839.1, AL162426.1, AL356135.1, AP001888.1, CH17-184J24.2, CH17-184J24.3, CH17-184J24.4, CH17-220P3.1, CH17-220P3.2, CH17-220P3.3,
CR759815.1, CR847794.1, CT476828.15, CT476828.7, CT476828.8, GU182339.6, GU182343.5, GU182351.11, GU182354.3, GU182354.5, GU182358.3, IGHD1-1, IGHD1-14, IGHD1-20, IGHD1-26, IGHD1-7, IGHD1OR15-1A, IGHD1OR15-1B, IGHD2-21, IGHD4-11, IGHD4-17, IGHD4-23, IGHD4-4, IGHD4OR15-4A, IGHD4OR15-4B,
IGHD5-12, IGHD5-18, IGHD5-24, IGHD5-5, IGHD5OR15-5A, IGHD5OR15-5B, IGHD6-13, IGHD6-19, IGHD6-25, IGHD6-6, IGHD7-27, IGHV1OR16-2, IGHVIII-22-2, REXO1L10P, RP1-66C13.2, RP11-145M9.2, RP11-147B8.3, RP11-157B13.10, RP11-23E10.5, RP11-324E6.8, RP11-32B5.4, RP11-483E23.12, RP11-536P16.11, RP6-166C19.17, RP6-166C19.18,
RP6-166C19.20, RP6-166C19.23, SPDYE13, TRBD1, TRDD1, TRDD2, TRDD3, USP9YP24, VN1R105P, WI2-1043J20.1, XXBAC-BCX105G6.11, NMTRS-TGA3-1, RP11-76H14.5, IGHVII-67-1, RP11-529J17.5, USP9YP16, NUP210P2, RP11-677O4.5, IGHD3OR15-3A, IGHD3OR15-3B, TRIM60P10Y, USP9YP33, GNG5P1, LL22NC03-102D1.16, RP11-5K16.3,
DNAJC19P2, CH17-223I5.10, BTG4P1, AL049872.1, AC008641.1, RP1-81D8.6, RP11-27G13.5, KRT18P53, GU182352.6, SLC25A1P2, USP9YP18, IGHD2OR15-2A, IGHD2OR15-2B, AC006445.1, XXBAC-B33L19.10, IGHVIII-5-1, IGHVIII-67-2, TSPY16P, AC017019.1, RP11-536C10.22, RP11-536C10.17, CRYGGP, RP11-147B8.2, RP11-373F14.2, AC009892.2,
AC010154.2, GU182353.5, KB-1582A10.2, USP9YP35, AC137675.1, AC097463.2, GU182343.7, RP11-144A16.5, RP11-317O24.3, CTC-281M20.3, RP11-284H12.1, RP11-507A3.1, RP1-37N7.7, RP11-5C23.4, DBET, LA16C-60G3.5, AC005176.3, PNPLA4P1, AC126407.1, RP11-856M7.7, AL135842.1, IGHVII-53-1, KRTAP9-10P, AC137527.2, IGKV3-34,
IGHVIII-47-1, MTND5P22, RP4-608O15.4, USP9YP12, RPS28P1, RP11-390C19.1, IGHVII-62-1, RP11-272G22.1, RP11-139F9.1, RP11-269M20.2, MRPS18BP1, RP4-562D20.2, YWHAEP2, RP11-536C10.15, RP11-148O7.2, RP11-192I24.1, CT476828.1, CT476828.10, CT476828.12, CT476828.13, CT476828.14, CT476828.16, CT476828.17, CT476828.18, CT476828.19
